Transcription factor: USF1 (upstream transcription factor 1) (part 3 of 4)
Species: Homo sapiens
Database: TFLink, small- and large-scale evidence

Targets, continued:
BOD1, SLC25A18, IFNGR1, SH2B1, ANKRD31, AP4B1, ZNRF2, ERCC4, EHD3, PRPF38B, USP41P, NAP1L5, PIP4P2, DHRS2, IRF3, ANGPTL4, HLA-DQA1, PET100, FZD2, LOC402624, FNBP1L, GNG12, RAVER1, ANKS1B, DCBLD2,
TTLL1, DNMT3A, OAZ2, RCN1, SPRTN, RPL36A, COMMD9, ALKAL1, ACP6, TBCCD1, DHX57, ANTKMT, DNAH11, HFE, NEO1, CHCHD6, PDPN, BATF, ST8SIA1, NKD2, SSR3, GPR39, RNF34, RNH1, FAM24B,
IGSF11, TRMT5, WTIP, VPS9D1, ZNF790, CCT6B, RIC3, CCDC86, CHN1, CLP1, PAPLN, KLRC4-KLRK1, NUDCD3, CC2D2A, CREB3L1, ITGB2, LMO7, CRYM, CEP170, ABCG2, PPAT, VAX2, TAS1R2, SNW1, RAD23A,
UBQLN4, DNAJC21, CYP26B1, SPAG1, NUDT16, NEMP2, DOCK7, TIMELESS, SEPTIN7, BTG2, MIGA1, RPSA, ATRN, PLXNC1, SETD7, HACD3, CALM3, DNAJA3, RMP64, FKBPL, KGD4, ELP2, SMTNL2, MLXIPL, NADK2,
COX6C, VMA12, SFT2D3, TNFSF14, NHSL1, PTPN2, TCHP, EP300, CC2D1B, DPYSL2, ISLR2, TRUB1, PDS5B, PHB2, NECAP2, MADCAM1, ZNF268, EVC, PSMG4, ACD, SH3GL2, LRRC63, ALMS1, PLTP, VWA3B,
ATP11A, BRD8, LGI4, IKBKG, TP53I13, PKMYT1, LONRF1, TRIP4, RGS5, GDF11, SAMD14, TMEM271, NBPF9, TMEM106C, SKP2, AP1M1, KLHDC1, UPP2, DRAXIN, MICB, HGSNAT, ETV5, TNFAIP1, TRMT112, TRAM2,
SMIM7, HSD11B1L, TM9SF3, PASD1, MESP2, UBE2H, SLC25A16, IGHJ4, CCNE1, PSORS1C1, EID2B, PRADC1, OSBPL5, PCMTD1, LHX4, CDC42SE1, MTUS2, INKA1, MARCHF8, FBXW4, LBHD1, ARHGEF26, MYCN, MAST4, SYVN1,
COCH, NDUFAF8, H2BC11, C1orf105, BBS1, BRF2, ZNF703, ATG2A, MRPS27, FXYD5, INSIG2, SRGAP2, INTS8, SRRT, LRP1B, EFCAB14, DYRK3, CA5B, MCM4, CST3, SLF2, BLOC1S2, RNF7, ODAD4, TMEM53,
NDEL1, PLD4, PHACTR4, IMPDH2, MSRA, SEPSECS, UBE3B, RTL5, WASHC5, PAQR5, EYA2, SLBP, CAV1, METTL13, CISD3, SETD5, CCDC28B, NPHS2, SPIRE1, ASPHD2, PSMA4, TIGD4, FECH, MCM10, DCAF16,
HOXC9, RNF145, RUVBL1, GUCA2A, FLRT3, TMEM33, CFAP157, MTMR9, C1orf21, CDC50A, TMEM63B, GMEB1, LINC02693, EIF4G3, FIGN, C7orf33, TGFB2, DHODH, TCF19, RANBP10, BSX, NELL2, WIF1, PHC1, TLR2,
MCC, SLC25A14, FTCDNL1, TPP2, RALGAPA1, ANKRD13C, NPPC, ITGA9, RESF1, ANO8, NUF2, CARHSP1, SUPV3L1, CFAP36, SMIM14, RGPD8, CYP1A1, MGAT4A, WRAP73, NAT10, SMG8, NFE2, ASTN2, PPP1R18, ITPR3,
APOB, OSBPL1A, ESPL1, WAS, CES2, LSP1, ROM1, RAB12, GPR160, CYTIP, RPS25, PALS1, HAVCR1, ZNF706, RNF8, ZNF594, TSPAN9, ETV3, PEX11G, PDX1, UBXN4, PDZK1, CIBAR1, ZUP1, ARMH4,
ZNF140, CATIP, ABCE1, PARM1, SLC6A13, HHAT, SSR2, CRLF3, ZNF610, TRPT1, TRIM41, IGLV1-51, APOC3, NMU, TEX19, RAB9B, ZNF540, DLX4, ANKRD50, PRRX1, ZDHHC8, CARINH, NFIX, SMOC1, FAM222A,
CHORDC1, MGAT5, TOMM20L, RMDN2, ARL2BP, PRMT3, GNAI1, LRRC20, CPM, IRAK1BP1, NNMT, ZNF324, EXOSC10, NOCT, ANKHD1, CENPC, CEBPA, FMNL2, SNAPC3, SLC22A10, MAPT, TSSK3, DLEU1, OSBPL7, CREB5,
IL6R, CSKMT, EFTUD2, ARL15, DUSP12, ZNF501, MRM1, FAR2, NR1I3, PLP1, EEF1AKMT2, CYP4F12, HNF4G, GNPDA1, KLHL42, MORN5, PLEKHG1, FOXL1, CDT1, TRMU, BRCA2, HAGH, THEM6, UBTF, MXRA8,
GPR19, PHLDB1, POTEF, MYH3, BACH2, DDX52, PIF1, PDSS2, NUDT9, ZFP36L1, CYP26A1, POLR2E, ZC2HC1C, MED6, ZNF519, GPX4, DLL1, CDKN1C, CGB1, LEFTY1, ASAP2, MKS1, CDH2, ANKRD24, SIRAL2,
SELENOT, STMN2, ZNF300, ZSWIM3, SLC23A2, DSTN, IGLV9-49, PES1, FRS2, C19orf48P, GIT2, DRC10, NCOA4, XKR4, ZBED8, ATP13A1, KEAP1, CCNK, C6, ZNF749, CFAP47, RACK1, SYNPO, CBR4, DHX40,
CTNNB1, HNRNPA0, PAQR8, CCDC192, STARD4, EIF1, MCF2L2, SERPINB12, CFDP1, SERF2, TNFRSF10B, LOC730098, DOT1L, WNT3A, FRYL, CRB3, NIT1, ENOSF1, DNAAF8, XYLT2, HLCS, SRP72, MRPL9, MRPL3, KCND3,
H2BC13, TAX1BP3, PTPRD, INPP1, VWA2, RUFY1, NDUFB1, SMAGP, SORL1, SH3PXD2A, ARMC7, PDE5A, ZC3H11A, HAMP, KCNK13, GASK1B, PTGS2, MGAT4B, HEMGN, SENP3-EIF4A1, DENND1B, TIPRL, TVP23C, TMEM125, OSBPL2,
CRIPT, FRRS1, BCAP31, RABL2A, PHKA2, CACNB1, SLC29A1, ESF1, CLSPN, LAMA2, TMEM247, RPS16, GPS1, ZFP36L2, MMACHC, CLDN6, POP1, ATM, SYN2, MDN1, MAPK8IP2, USP46, TOMM20, COX16, KIAA2013,
PPP4C, POU4F2, DIS3L, PRKCI, SLC44A4, RPS6KA4, ASF1A, CACNA1I, ASCC3, TECPR2, SDHD, KCTD12, HTR3D, ARAP2, RPS6KB2, THAP4, CIMIP5, ZFPM2, LAPTM5, DUSP23, ADCK5, UCK1, RALGDS, ZSWIM9, ISCA2,
SKAP1, LTBP4, ZNF85, BCCIP, NDUFAB1, BIRC6, SEC23A, ATP5ME, HENMT1, ZNF691, PARD6G, SCARA3, MTFP1, MYORG, DNAJB4, PANK4, VPS13D, DDX39A, S1PR2, ATF5, CCNE2, PLAUR, CDC73, ALPK2, ETAA1,
ARRDC2, VKORC1L1, NXPE3, WNT10A, SAMD13, AP3S1, AIDA, TRMT11, SLIT3, B3GALNT1, SLX4IP, PREP, ZFAND5, IL21R, APH1B, U2SURP, BTBD2, B3GNT3, RRP8, MCHR1, RBBP5, ADAMTS3, ROPN1L, PHGDH, DERL2,
CALR, NMNAT1, DCUN1D2, METTL4, CEP89, CD99, BEND3, PPIH, KCNK12, HCN3, PTK2, POMP, NOC4L, NOP10, C11orf71, R3HDM1, STIMATE, SGSM2, HES1, TRIM66, C1QTNF12, CROCC, PLEKHH1, SLC23A1, CD46,
PTGR3, MRAS, EIF4G2, TRAF3IP2, PYY, SPIN4, MAFF, UMPS, POLD1, EPHA6, LITAF, CREB3L3, SEPTIN10, DPYSL3, THG1L, GATM, CPT1C, C22orf23, FAM228B, GPR85, B4GALT6, TTC27, RCVRN, PRIM2, CCN1,
DAND5, ZNF207, THUMPD2, ZNF141, PTPN1, PTPN4, CFB, WDR55, APOL4, CCDC28A-AS1, RBMX2, TENT4B, HAND1, UQCC3, SIX2, STRBP, TRPM2, ADRA1B, TMEM106B, TXNDC12, CHCHD4, DCAF17, TNFAIP2, PDE4D, RPL39L,
ATP4A, INPP5B, FGGY, ERBB3, ELAVL3, RNF225, KBTBD3, RBMS3, PROCA1, SLC30A4, MPI, MTCH1, PLEKHH2, SLC25A23, TPH2, RELA, TEX53, DGCR8, YIPF3, TTC28, KMT5C, ZNF76, TCP11L1, NAA80, POR,
SRRM5, HNRNPU, ZRSR2, EPHA4, PALD1, KDM8, POLM, ZMAT1, CIAO1, MYO1D, PPA1, KIF5A, MEGF8, PNMA1, SYT1, EIF4A3, NLRP14, ZSCAN1, PJVK, OR51I2, PRC1, FBXL12, COPS6, RNF24, PTPRA,
KLHL17, ZBTB41, SCN5A, ZNF569, SLC7A1, CLTRN, NOTUM, SOD2, KLK3, IFI16, CA2, DDX31, ERAS, LCTL, MAP3K7, PLEKHA8, HESX1, SCAND1, CCDC146, NAXD, MEX3A, RNF144B, ATP7A, DYRK4, ZNF613,
RARS2, TBC1D30, JRK, TAF6, MAPK15, ZNF84, IFT122, SEC22C, PDZD8, TSPAN31, CSNK1D, SLC35E4, ICAM1, CLPTM1, MPST, KRTDAP, RAI1, SPATC1, ASMTL, MARF1, NVL, TENM2, FBXO31, FXR2, PMEPA1,
NLRX1, ATXN7L2, CHLSN, SMOX, UBR7, WNT10B, DNTT, RAB30, EMD, SDCCAG8, CACUL1, NAXE, ABCD4, SMIM36, PLEKHB2, OSBP, ATG9A, ZDHHC7, NUP43, RNF139, PTPDC1, ZNF343, SEPTIN8, RPRD1B, ATAD2,
PUS1, MYEF2, TNFRSF6B, SLC43A3, DDX43, SLC35E1, UCK2, RPRD1A, TMA16, EFHC1, HAUS1, KRT19, NPFFR1, APOLD1, FRG1, SNAPC2, NLRP6, SLC35F3, NUP160, SULT1A1, RPP14, RPS6KB1, SMCO4, ANKRD36, ST8SIA6,
STAM, DCLK1, GHRL, MRPS18A, RGL3, MINDY3, SLCO3A1, CDIN1, EIF3F, ZNF586, ZNF415, SUMF1, BDNF, UTS2B, GHITM, TLR3, CEL, TLK1, HEXD, CARD14, COQ3, KDELR2, PSMD6, ZNF296, LYSMD1,
BPHL, KLF10, TOGARAM2, AIMP2, SCP2, EI24, VEZF1, ZNF585B, NCAPD2, DPEP3, PKD1, QPRT, FABP9, OGFOD1, RDH11, TEX28, CCNI2, TAF3, BARD1, USP27X, CHRNA2, HADHA, GTF3C2, APOC2, WIZ,
CAD, KLF4, RNF217, CAPN11, CCDC150, SNRNP200, RFNG, ANKRD28, B3GNT8, HDGF, SLC16A6, OVGP1, SAT2, RAPSN, THOP1, DUT, SENP6, SEC22A, FBXO21, PROK1, NUDT13, FHDC1, TRAM1, ACTR3B, IDH2,
CTNNBL1, TSPYL1, TNS4, PSTK, ANKRD33B, PRRT3, EFHD2, KCTD1, MBD6, SCIN, PIGO, PRDX6, IFNGR2, IL1R1, MAGI2, SOCS4, TUBG2, HAUS5, BRWD1, GOLPH3L, ASB6, CREM, NACC2, MFAP2, DTNBP1,
PIR, IDE, GPR3, ADAT1, MAP7D1, EMC7, MKRN1, TRIM50, SLC26A2, ZNF695, HYLS1, STXBP4, MYCBP, ACSS1, ARF3, TLCD1, GABRA5, PPP1R3F, UBIAD1, HECTD2, TUBAL3, NSMF, ZNF438, XPO6, CDK4,
ELOVL3, MDP1, IQGAP2, CARMIL3, SOX13, UNKL, EDN1, CASP7, PRXL2A, RWDD2A, RAB3D, RELCH, BET1, C1QBP, STPG2, KRT18, NCBP1, WASF3, NEFM, HOXA9, NLRP12, PALMD, EIF1AD, SKAP2, DNAAF4,
GEMIN2, YEATS2, PIGS, SAMM50, PCYOX1, TULP4, MADD, AKAP3, PSMC6, NFKB1, SP100, SPX, TIPE1, CSRP2, PTGES3L, SDR39U1, SRSF6, FAM187A, NSG2, BANF1, ENTPD6, B3GNT5, TMEM68, VEPH1, CCNH,
SLC16A13, SIAE, MTRFR, PIAS4, BAG4, GOLGA5, APAF1, TEF, VWA7, PROSER1, CEP70, RORC, IL36R, MED22, CDC16, MELTF, DPY19L3, FASTKD4, RPGRIP1, SLC5A10, TMEM79, ACVR1C, GNA13, VPS16, SV2C,
RASA2, C1GALT1C1L, ALOXE3, SUPT5H, RAD18, ZNF280B, MYCBP2, BICRA, YLPM1, FCRL6, VGF, ELF1, ZNF593, OBSCN, CCS, PPP2R3C, AACS, ZFYVE19, TSLIG1, SLC5A11, USP11, CYTH4, CYBA, NAB1, ADGRA2,
ZNF222, KAZN, TEFM, ZKSCAN7, NBR1, ACOX1, KLHL18, LIPE, CCR4, KCNK1, KPNB1, KRABD5, GCSAML, SNX5, HMCN1, B3GALNT2, MAPK4, FSD1L, TTBK2, ALKBH6, PANK2, PDIK1L, DNAJC22, MRPS31, ACP5,
ZNF579, PACRG, SLC22A14, ARHGAP40, ACTMAP, NENF, PPP1CA, ANAPC7, GALK1, STK25, IL13RA1, ERICH1, UBA3, ABCA3, CDK11A, NUP54, TMEM128, RNF207, COX8A, RPL27, BCR, CSNK2A2, ITPRIPL2, PCDH8, ASPSCR1,
STPG3, GON7, SLC35F6, FABP5, GLI2, NUDT15, PCDH10, SLC12A8, H3-3A, APLF, ARHGEF33, WDR45B, ST18, SELENOF, AMDHD1, OPRD1, MIEF1, PLAAT1, UGP2, TARDBP, NSD1, NDRG3, ALKBH4, NFKBIL1, ITSN2,
POLR2H, KDM1A, UBA52, CLEC5A, PPP1R12A, HMCN2, PTOV1, MID1IP1, FSCN2, PEX6, AKAP4, PTGR2, ZNF580, ARMC3, CISD1, TRIM16L, SLCO5A1, TCN2, PLXNA3, ARID3C, ERVFRD-1, PEX1, NFIB, SF3A1, CEACAM5,
ELAC2, MCF2, MAP4K1, HSPA13, RNF2, UCHL3, FGF14, VAT1L, ATP5MF-PTCD1, MAGOHB, KTI12, ATL3, GLIPR1L2, BCAP29, BAG1, IL40, ATP6V1G2, MAP3K21, PWWP3A, RHOV, ZBED11, CALB2, EMB, RWDD4, RNF26,
MTUS1, DHRS11, RBM22, TIMM9, MRPL13, HARS1, PGAM1, TFR2, CTSF, EXOC6B, ACRBP, PXDC1, ZFTRAF1, DTNA, IL1RN, ADGRG7, P2RX5, SLC35B3, AUNIP, ZC3H14, FCER1A, ZNF90, APP, HYPK, MON2,
SMC1B, LONP1, MAP4, RSBN1, PROCR, VEGFB, DPP7, MXRA7, MICAL2, MMP14, SCARB1, MAPK9, GRM3, PKNOX2, IGSF21, WBP4, MX2, CDK11B, CFAP99, CNOT4, GOSR2, DGKA, HOXD10, UBR5, TMEM278,
PPP1R9B, TRIM71, C19orf53, ORC6, TRIM46, ANKRD6, CHGB, CTU1, UFD1, LRRC14B, METTL2A, TAOK2, P2RX3, MARVELD2, KCNE3, TOR4A, ITPRID1, TMEM204, UBE2E3, SHTN1, TNFRSF19, ZNF329, ZNF230, RFC4, SALL1,
DNAI2, ANGEL2, SLC35E3, RAB29, CPTP, NOS3, TRADD, RBM20, GAREM2, HMCES, MINDY2, CENPX, ADPGK, GTF2E2, SACK1B, WDR81, CCNI, AIF1, NTF3, PHOSPHO1, ACIN1, PGAP1, BASP1, IARS1, CHEK2,
KCNJ12, VAV1, TMEM69, LRRC45, PTCHD4, FBXW2, C3orf86P, CYTH2, APOBEC3B, MAP3K10, BMP7, DCP1A, IGKV6D-41, AMOTL2, BTNL9, FAIM2, SRSF8, TRAPPC5, SPMAP1, HECA, CFAP298, ANAPC11, RINT1, RAD51C, UBXN2A,
CR1, GPATCH2, MSANTD1, RAG2, TBC1D7, PARVA, GAPDH, EIF5B, LHX2, NHSL2, EIF4EBP3, MYH7B, KRTAP10-2, NDUFAF1, HDAC8, RPP21, NDST3, FRMD5, CEACAM6, DNAJA4, JMJD6, OXSR1, TMEM86A, RASEF, WWP1,
MAN1C1, HMGA1, MFN2, ASXL2, SLC36A1, MMP2, AKT2, UBE2E2, ZNF556, DAPK1, BMPR1B, WDR6, ZNF367, KRTAP10-12, RAD50, TMED2, C6orf52, SNX19, PLXNB2, ABTB2, MC5R, WASHC2A, ASRGL1, PCM1, RDM1,
ALX3, NEK4, HMGB3, C6orf132, MARCHF9, PDPK1, PNO1, ITGB1BP1, IER3IP1, SLC31A1, EIF3G, CYRIB, NUP214, ZDHHC12, R3HCC1L, PYGL, PDE2A, KIAA0319, CPVL, TASP1, FGF9, ATAD3B, MEI1, ZNF891, FBXO5,
DZIP1L, RUNDC1, MCM6, MFSD1, TRBJ2-5, E2F3, HDDC3, CHRM3, TOP2A, CTSZ, AFG3L2, INO80, FCHO2, CGB2, SLC25A35, HS3ST3B1, EMC4, MMP16, PXT1, ZNF396, SIPA1, MRPS30, PIK3R3, CBX5, ALYREF,
NEDD9, ARID1A, ACVR2B, TNNI2, PREX2, SLC2A4, BBX, PGBD2, ANK1, MOCS2, SLC16A5, ASAP1, PRKD3, WSB2, RIC8A, C11orf65, PIGN, SRC, PRICKLE2, TMEM37, NIBAN1, HSD17B11, APOL2, ATP6V1E1, NIFK,
UBE2F-SCLY, PDCD6, PDIA2, PDXDC1, ZBTB49, PAQR3, TTC39A, IL17D, TXLNA, CPN2, ETV1, RAB4B, TXNDC17, CLN8, NIPA1, CDKL2, AKT3, ASIC3, ADCY8, SCGB1D2, PIGZ, IPO9, ACSL4, STK17B, TRBV6-1,
CFL2, C3orf62, TNFSF13B, RBP7, LARP1B, IFT172, DEK, PELP1, MAP2, DCHS2, SIAH1, SOX8, GADD45G, ZNF354C, CEBPZ, PNKD, RFC3, CTDNEP1, TCEAL1, IVD, MICU1, HEATR5A, TMEM63A, CUL1, HSDL1,
PPP6R1, H2BC15, ARRDC1, PAX8, ANXA9, CDK7, FKBP11, GPR137C, DNAAF11, ANG, THAP9, AGBL3, MARCHF7, ABHD17A, RAB35, PAF1, NR2F6, RASL11A, DNAI4, MREG, PRKG2, MYDGF, ZBBX, GNG4, SLC27A4,
RASGEF1A, ANKRD27, SLC46A2, RAC1, KLF3, SLC25A39, COMMD8, SNAPC1, BARHL1, PAXIP1, STPG1, IRF2, CCAR2, ZNF34, IL12RB2, ZG16, DNAI7, MCRS1, CDKAL1, CALCRL, CALCOCO1, CYP20A1, SRPK1, ARHGAP19, ZNF433,
KASH5, HOOK2, TRIM6, DCAF12L2, MIIP, MED4, MIOX, EXT2, NKAP, STAG3, COG2, PSMB6, MAPKAP1, ARHGEF39, ONECUT2, PDSS1, STAM2, CYP27A1, PLCB2, FNTA, TEKT3, SEC14L1, TTC32, FN1, TRPM5,
CHPF, ZBTB48, ZNF491, TMEM256-PLSCR3, TREM1, NHEJ1, SCAF1, NPR1, SAP18, MAML2, DPYSL5, MDM2, CX3CR1, B4GALT5, SLC9A1, PHKG2, PTPN9, FARSA, APPL2, RILPL1, ZDHHC21, IFT46, BPIFB2, GPNMB, CLDN1,
ODC1, FMO3, ATF6, GPATCH3, CCDC30, FERMT1, SDHAF1, DPEP2, GOLM2, ELF5, LYPD5, CAMK2B, RPN2, ATP2A1, LGALS8, ADAM28, TUT4, KLF5, POLR2K, BIN3, DNAJC13, AKR7A2, GFI1B, UTP25, ARPC5L,
TRMT44, TRAPPC10, DEPTOR, ZFYVE21, TRAIP, TMEM242, TRNP1, BLVRB, GNG7, AMBRA1, WHRN, COA5, TCIM, ATP2A3, CHD2, CNKSR1, F2RL3, FAAP100, CIART, VTI1B, DMC1, CLMB, BCL7C, NES, MYO15A,
SLC22A5, GTF2E1, SLC25A15, ODF1, CSRP1, SNX4, TMEM98, SLC12A2, KCNMA1, TPST2, NRXN1, ZDHHC18, SP2, FAXDC2, RPS3A, MDFI, CDK5RAP1, C10orf143, DPM2, NNT, SEC11C, ZNF277, METTL1, NPB, UACA,
RAPGEF6, TERF2, TNPO2, SDF2, MFSD6L, METAP2, ISCU, SNRNP35, AK6, SEM1, DNAJB11, CATSPERG, CATSPERE, C5AR1, TEX55, NSDHL, CTRC, GJC3, GLCE, CRIP2, TAMALIN, SPATA20, ZSWIM4, NET1, MAPK1IP1L,
TMEM74B, GGA2, BDKRB1, MAT1A, ZFP3, LYPD6, GRIP2, ENO2, AGK, ACTN4, SLC19A1, EXD1, DOCK6, CCDC12, DNAJC1, PHTF1, SUB1, MTHFD2L, ZNF692, KLHL20, PHYHD1, TTC21B, KLHDC3, COPS4, KIF16B,
SDHB, TRIM26, HAT1, TTYH3, H2BC9, ZNF318, ADGRF2P, GMFG, USP53, PIDD1, MZT1, BCAT1, TBCB, PRPF6, AGAP5, DLGAP1, DBR1, HIVEP1, QNG1, DCDC2C, AP5Z1, C14orf132, RPL36, RAB28, SGSM1,
LETM2, ADCY7, PPP2R5E, ENSA, CHCHD10, MPLKIP, ZNF484, PPIL4, IMPACT, IGLV3-21, TTLL10, YY1AP1, ZNF549, UST, SERINC4, SLC39A1, GPD1, ZNF778, PARK7, KCNH3, SMAD6, METTL2B, KNOP1, TRMT6, MARVELD3,
NSMAF, SDSL, BKGD, BHLHE41, LIG1, FAHD1, NOTCH3, ATP8B4, TMPPE, ZNF195, PSMA6, ZC3H4, ENPP5, ALOX12, ZBTB11, PTS, RNASE4, APOOL, ALDOC, TAX1BP1, GEMIN8, TERF1, SCN2A, ZSCAN23, MYL6B,
ARL10, EFCAB6, ACACA, TUFM, KRABD4, CDK9, NCOA5, STX3, SLC17A9, THBS1, KIF6, RC3H1, RUFY3, APC2, TSSC4, TDRD12, MCOLN2, TRIM56, PIGL, MTPAP, MAS1L, RAPGEF1, SPEN, MBLAC2, PTRHD1,
RTCA, TMEM170A, PRSS51, SEZ6L2, CRKL, SECISBP2L, ZNF391, SH2D2A, UXS1, CSMD3, PLD2, RORA, GTF2H5, PRR9, SPATA1, CA13, USP10, CCL15, ECI2, BRK1, ELMO2, RASGRP2, PASK, HJURP, TBX21,
SVIL, TMEM64, ZNF468, SNX2, EXO5, BPNT2, C1orf53, DRC4, MUC12, NOVA2, HSPBP1, SLF1, ZCWPW2, B4GALNT2, CCDC175, TSEN34, TIMM29, SHISA4, TMEM200B, SPAAR, ZNF571, CELSR3, ZNF488, LRRC2, AP2M1,
GPR27, POC1A, RPL12, TRAK2, ARHGAP17, EPS15, ZNF12, CDC26, C6orf89, ANKLE2, CNDP1, RIPK2, ETFRF1, TTC3, NPHS1, SSC5D, IMPA2, AK9, SLC35A4, CASC3, MAMSTR, CEP192, NEXN, RBCK1, SAV1,
CYC1, ELP4, DNMT3B, EIF2B3, MED12, GRAMD1C, ELAVL4, LMAN2L, AQP12B, OPHN1, FPGT, MT1E, C8orf82, MCAM, SLC12A1, APOBR, TRPV1, WDR87, IGFL4, CST5, DERPC, CAPS2, IQCK, NCAPG, CCDC137,
PIK3C2A, SYCP2, PRKCZ, TBC1D25, MTMR8, RBIS, NAGPA, GART, DRC8, GIPC1, JAKMIP1, ADSS1, RYK, LCOR, DEPDC4, PDXP, FBXO22, COL9A3, FHL2, SLC1A6, TAF1B, CT55, PTX4, PET117, KLF13,
CES1, GBA2, CCNT1, PMM2, RPIA, IGFLR1, SAMD10, OR2I1, SLC35A5, RPS11, BCAR1, SPATA12, ADCYAP1, STPG4, NETO1, THOC6, ELL, ECI1, DTD1, BCL2L11, PKM, ANKRD16, PRKAB1, ANKAR, TPM4,
ATP11C, BEND7, ROBO1, TRIT1, PPIE, KATNBL1, CPSF6, OVCA2, PYROXD1, ZFP64, ASPG, VIP, DDX56, MCM7, TMEM219, RAB22A, ZIC5, ZNF180, FIZ1, NRM, KSR1, DLL4, ACADVL, ELOVL4, JDP2,
ASGR1, DIS3, MRI1, SQLE, YWHAB, WRN, CCNJL, KIF4A, DNAJC2, C3orf18, IL5RA, DHRS1, HTR5A, TSPAN5, MTNAP1, MTDH, DTD2, TP53RK, ZNF426, SIGLEC15, FLCN, GLMN, C10orf90, CREB3L2, APRT,
RABGAP1, TADA2B, IL19, FKTN, COX6A1, DHRS13, CLEC3B, CNNM1, NUS1, CFAP299, ARPC4, EPHA1, MTG1, FKBP4, SRXN1, USP18, RBX1, PKP4, SHF, COL5A1, UBE2Q1, MAD2L2, PAPSS1, GARNL3, KCNC2,
MRPS7, ARHGAP12, TMEM254, CRYZL1, SGTB, NACA, GRWD1, ISYNA1, SCRT1, TTLL9, SPAG16, CCRL2, LRTM2, PNN, CIZ1, TGIF1, FAM220A, CNIH4, TMEM223, NRG4, DNAJC10, ZCCHC17, NT5C2, ANKRD18A, PIK3IP1,
TNPO3, DYNLL2, COG5, DPP4, GRK1, KLHL12, WDR72, CCN2, SCFD1, RAP1A, TMEM164, MICOS13, CFAP298-TCP10L, RAPGEF2, PRR16, CIMAP1B, MRPL4, ZNF205, FBXL19, CREBBP, ALPK1, SHQ1, B3GNT2, RTL8C, CENPM,
ATAD5, WWOX, MYL5, KRTAP4-2, FABP4, SLC35D2, CCDC15, CLCN6, LRWD1, KHDRBS1, RNASEH2B, ZIC3, ACBD5, MPIG6B, CCDC197, ZBTB42, RPE, ABRACL, SPACA5, TXNDC15, WASF1, MZT2A, ACTL6B, GFM1, ARMC12,
BTC, CARM1, UBN2, OR10X1, F2R, ARHGEF10, EPB41L4A, ERCC5, CATSPERD, ATXN1L, FTSJ1, SARM1, TRAM1L1, SLC2A10, L3MBTL2, TRBV7-1, HOXD11, GSX1, NTAQ1, MAGI3, TMEM187, MAMLD1, ATF6B, RHO, XPNPEP3,
ZNF112, AQP7, SEC24B, C2orf42, G3BP2, TMEM121B, P2RX6, LRRC74A, SH3TC1, OSM, MRPL49, SLC4A1, KDM2B, SNX32, KLHL10, CD33, CBLC, MAP3K12, BTBD1, PCOLCE2, RBM24, CIITA, LTBP3, ADAP2, LTK,
MAPK8IP1, NEK10, MASTL, HABP4, HES2, GRIK4, S100PBP, EMC1, NAA20, FOLR3, GPX1, MICOS10-NBL1, PRKD1, ENKD1, NALF2, TOP6BL, FASN, NDUFC2, PAFAH1B2, CDC40, DVL3, RASGEF1B, MGAT5B, JPH2, EIF2D,
DHX37, MYOCOS, TANK, CENPS, PRKN, ITPA, HTR7, CSF1, CTBP2, KATNIP, DENND2C, TMEM132E, AAMP, CCDC88A, OPTN, DYNLT5, PGRMC2, ALCAM, LRRIQ1, NDUFB4, EPHX2, UBALD1, DDA1, MR1, ADAMTSL4,
DCTN1, ACSL3, KLHL9, SACK1H, VAMP7, ADORA1, SDS, NCAPD3, AADAT, TDRKH, ZNF774, C5AR2, TBC1D31, QTGAL, HAUS6, MARCKSL1, RRP36, ATAD2B, MAB21L3, DUSP11, FAT1, WDR33, COL4A2, METAP1, CCT7,
VAMP8, TCF7L1, ZHX1, SKIC3, ATXN10, FGA, WDR62, SWAP70, RRN3, FBXL14, POGLUT2, SEC14L2, GEMIN6, SYNPO2, RNASEH2C, PTCD1, ZNF449, SLC36A3, P2RX1, ZNF773, NANP, FOXRED2, TRAV18, HIF3A, MOB1B,
SREBF1, NKX2-6, DPF1, AP1M2, NBAS, ACTR8, SPATA13, RAB11FIP1, UFC1, CRACR2B, NOP2, LIPA, BBS10, EFR3B, ZNF510, ATG10, FAM131C, IFITM3, RESP18, PLPPR5, APPL1, AMOT, SLC30A9, RYR3, REXO1,
PCDH9, CMTM6, SCAF4, ALDH18A1, PHB1, DELE1, ZNF142, CARS2, SNRPB, DMXL1, LSM6, METTL15, ALG14, C1orf54, CARF, KRTAP4-1, TUBA4A, DNMBP, CYB5D1, PHF5A, SFRP4, ACE, PIN1, CORO1C, ATP5PD,
CEP76, CCBE1, NPPA, FOXJ3, PGBD5, FBP1, AHRR, SLC9A2, DES, TMED5, HYCC1, NGRN, TACR1, BFAR, MSH5, GNPNAT1, ACAD9, SART1, SH3GL1, ARHGAP10, TBC1D20, USP43, CRMP1, TMEM67, CKM,
LMO1, TARS2, ELMO1, SFI1, SLC2A4RG, CCNB1IP1, BCAN, SMIM10L2B, SENP3, GLYR1, PIGQ, LOX, LTO1, MTRF1, SLC37A3, CERS6, NCBP2, COMMD5, KRTCAP3, FAM120AOS, NGEF, TPP1, SURF1, ACKR5, KIF13B,
NPLOC4, SLC35F1, JAK2, TOR3A, IER5L, SMIM10, IL10RB, ZNF212, ZNF333, SKA3, SLC46A1, ALDH3A1, THRA, SGMS2, HDIP1, ALPK3, RIOX1, ATAD1, COXFA4L3, MFSD2A, PHYKPL, SRP54, RPLP0, PHF10, FOXK2,
NUP35, PODXL, SAMTOR, SLC67A1, RPN1, FGF2, ATXN7L3B, ZNF772, CAMKK2, ITPRID2, ZNF18, RBAK, DYNLRB1, TRMT2B, SMAP2, TEX261, EPOP, CACTIN, PDE4A, GMFB, FOXRED1, C11orf24, STAU1, ACOT11, ERLIN2,
SNRNP40, SLC12A5, HACD4, SPR, VASH1, SMIM8, CD70, SLC13A5, DNAJC8, PROKR1, CNPPD1, HEBP1, DDX39B, LIN28B, GUCD1, ZSCAN21, DNAJA1, SLC8A3, MAGT1, ULK3, EFCAB13, PARP15, LAMTOR4, RBKS, ASB1,
BEAN1, IGHV1-2, ABHD6, DKKL1, PILRA, PEMT, ELP1, DRD1, BIRC3, POLR2C, UBOX5, NCAPG2, ATP8B1, ZFP90, FUBP1, MKI67, ZC3H15, ACO2, CSNK2B, MRPL17, TIMP1, FOXO1, C7orf57, DDHD1, UPF3B,
VDAC1, LCORL, TSPAN3, MAEA, TXNRD2, TTL, C5orf15, ZNF701, ATG4C, ZCCHC8, SLC38A8, TMEM100, SETD4, NOX5, CLEC17A, MLST8, CEP95, CST7, KCNB1, ELAVL2, TSPAN12, YTHDF3, CHD5, LSR, SH3BP1,
GIMAP5, SLC27A5, KCNMB4, XPA, TRAJ50, FANCE, CTTNBP2NL, KIF23, RIBC2, CSNK1E, RPL7A, PLEKHF2, ZNF791, STX16, SYCE1, TRMT1L, BMP8A, MANF, CREB1, TRIM59, NEUROD1, ABHD13, SKIC8, SRSF1, PATZ1,
ZNF563, TTC23, PPDPF, MSMO1, PCDHGB5, SPG11, CLN3, KLK8, TUB, FRMD6, ZNF557, SPRY4, ZCRB1, TIGD6, PVRIG, ZYG11A, HDGFL3, WAC, ZNF529, FBXL17, JADE2, MRTO4, GNAZ, MSMP, SPRING,
CIB1, WDR45, ZBED1, ACTN2, SLC6A1, KRTAP17-1, HGD, GSDMA, DUSP10, ALDOA, GATA6, TTC34, CAMK2D, PITPNA, ZNF430, USP12, TRIM7, ALG8, ZFP2, ZNF850, PCK1, LRRC40, SUSD1, TLCD3B, GLI4,
CCDC68, PRAG1, SNX15, TMEM41B, ITGB8, ZNF730, KIF27, RNF114, NR0B2, ZNF394, PEX11B, SYNGR2, MYL9, XPC, SIRT3, UBXN8, TMEM190, SH3D19, ANKRD2, NOP16, RHEX, CCDC112, DVL2, MTX1, EEFSEC,
SF3B1, USF3, TECR, CCAR1, GABPA, ZRANB2, SC5D, PGAP2, KDM6A, ZNF275, ZNF473, POU2F1, C12orf42, RBBP9, GPSM1, CNTNAP1, DR1, TET1, CFAP206, FANCA, AP2S1, SRSF2, CCT2, TRAF4, CCDC148,
FEZ1, SEC61B, SNRNP70, THNSL2, ETV4, POLH, YDJC, M1AP, RAB34, NUP58, KCNJ10, SLC35B4, NHERF1, ASPM, OTUB2, BRME1, EVPL, C5orf47, C16orf95, VEGFC, RBM43, LNX1, RABGEF1, REEP6, DGKQ,
WDR38, TOPORS, KMT2E, SLC5A2, BBS4, OTUB1, LOXL2, STK16, LMNA, MBOAT2, DEPDC7, IFNAR1, COPS7A, NPAT, EDRF1, SAPCD2, CBX8, IDNK, YJU2, MAD2L1BP, KREMEN2, THAP10, CCNA1, ATP6V0A2, SYP,
ATP5F1A, TYW5, ZNF565, CPSF3, HGH1, ZNF321P, STK11IP, HR, PROSER3, AVL9, RGS16, KCNF1, NPFFR2, EFNB3, TMX2, IGFBP3, DDI2, ORMDL3, CIAO3, FUOM, PLS1, ITPKA, SPPL2A, PRKAB2, TINAGL1,
PRMT5, DNMT1, PRPF40B, CERK, HELZ2, ADAMTS1, PTPN21, KLHL21, GPN1, REX1BD, UBE2G2, UBALD2, KRTCAP2, B4GALT4, NOS1AP, ARMC10, CLIC1, LOXL1, PITX3, SLC34A2, GATAD1, FOCAD, NDUFA13, LYPLAL1, DNAJC28,
ERICH6, PGRMC1, DNAJB8, RLIM, POLQ, SPON2, PPP2R5B, IZUMO1, TMEM80, UTP23, PCID2, NOP56, ZEB2, TNC, GZF1, ZNF317, TMEM210, FBN1, UQCR11, ZAP70, SPOP, TP53I3, GIGYF1, RARA, PBLD,
RIGI, ACAT2, CDS1, MEIS2, ARHGAP22, ABCA5, TST, RFXANK, PKN1, DNA2, PSAT1, TDRD10, COQ8A, RABGGTB, JMJD4, INS, RNF31, CEP41, UBE2G1, POFUT3, DROSHA, FAM167B, IFT57, CD151, SLC25A4,
SLC9D1, CD59, PRRT1B, MRPL12, BTLA, MRPS35, MCUR1, TNFRSF1A, DKK2, MRPL39, HNRNPF, WDSUB1, TMA7, CLN5, STMN3, PHYH, RAB24, CCM2L, POLR2J, NRN1, TRIM3, ITFG1, SLC25A20, ASB16, MYOM3,
POLR2J3, ZNF688, GPD2, LNPK, MTRES1, UBE2K, NFX1, TMEM176B, CNR1, CA12, GPER1, PHACTR2, TSLIG3A, BPIFA2, UBE2I, RETREG1, GDPD5, FNDC8, WFDC3, C21orf58, F2, MRGBP, SOX11, CFAP77, FOXJ1,
TJP3, PCDHGA1, ITLN2, CENPS-CORT, KCTD10, ABCG8, SLC16A11, FOXH1, UQCRHL, TRAK1, NTAN1, FOXL2NB, GLB1L3, BCLAF1, XKR5, ARPC5, ZNF511, POLR1G, CD99L2, PLEKHO1, TAC3, TOMM7, DESI1, PTPN18, TMEM74,
MAST1, ZNF224, SLC15A3, ULBP3, GRK2, SETD1A, UBE2D4, STRN4, SPATA4, HP1BP3, PFKP, CFTR, MAPK11, GNAQ, SS18, TYR, MIOS, DHRS4, ADISSP, ARL8B, CCZ1, TMEM184C, CD53, OLIG2, CH25H,
NUDT14, CSDE1, AK2, HIRIP3, CHRNA7, HNRNPDL, ZNF43, WDR83, GET4, ZNFX1, CASD1, TOR1AIP1, HCN2, TOP1MT, SGCA, ATP8B2, RNF187, ZBTB43, TBX19, USP15, ASCL2, RERE, KISS1R, RCE1, CEBPD,
ADAMTS15, HMGCS1, ZNF530, ZNF860, MERTK, RNF130, CCDC142, SEMA4F, PRR7, ZNF782, TUBA1A, FCF1, EPHA3, CALHM6, ZNF280A, OARD1, UNC45A, DDN, JAG2, HMBOX1, SPATC1L, SDK1, CCDC178, GPRIN2, EDF1,
PHETA1, RSL1D1, AKAP1, RASIP1, BYSL, IP6K3, BBS9, AURKA, FAIM, MAP3K1, PNLIPRP2, NUTM1, RAB20, ARHGAP15, HDLBP, FNIP2, KRT13, KCTD3, PPP2R2C, C2CD2, KLF15, ARRB1, RNPEP, SRCIN1, PHOSPHO2,
FCRLB, CSTF2T, RRP1B, SLC16A14, CSK, ZNF2, SCN1B, TMEM217, KBTBD2, ABCC9, DMD, CGAS, NR1D2, ADARB2, POU6F2, SH3RF2, YIPF6, RSF1, TMEM126A, NCBP2AS2, DCAF8, MYOM1, RAB32, BOK, PFKFB3,
NSRP1, RAB3GAP2, UPP1, SNRPD2, GMDS, SMARCAL1, PGM1, CDC42BPG, MSL3, EEF2K, DMWD, TEX9, COG4, PACS1, DARS2, MDH1B, TMEM105, MRO, KIR3DX1, ETFB, SNAPC5, NKX3-1, MSLNL, WIPF3, GNB1,
KCNJ6, IFITM10, RWDD2B, HSD11B2, CMC1, CLGN, OLA1, WNK4, TCP1, GGCX, PIERCE2, TRIM5, SRSF3, ARHGDIA, SSBP4, SPESP1, WIPI1, TARBP1, ISY1, RFX4, PDCD1, FOXA3, PAH, TRIM58, MAP6,
JSRP1, RGS19, AFDN, PORCN, ADAM9, H2BC12, FNDC1, ZNF841, ZNF888, BECN1, AQP3, ACTR6, PSRC1, QSOX1, SOCS6, FOXP2, LMCD1, JKAMP, P2RY8, HERC5, ADO, GLG1, MVK, ZMYM6, HOXB4,
C19orf38, MYPN, BRSK1, PPBP, ATXN7L1, CSF3, AGTRAP, BCAM, PLCL2, GIPC2, AKAP9, TJP2, SLC26A5, RXRA, H2AC11, NEU1, PRPF39, RETREG2, PBX3, MYLK, FHIP1A, UQCRC2, ZNF721, COPA, TMEM233,
ZDHHC20, RBAK-RBAKDN, ZNF184, MAFB, MCCC2, DYNLL1, IYD, TLE2, EMG1, ZNF174, REST, SCRIB, LRRC59, KRT23, ZNF292, ZNF283, LOC112694756, SNPH, IFT88, DCTD, ANKRD11, LAMP1, CNGA3, NPHP4, ZCCHC4,
MATCAP1, CENPU, RNF167, PTMA, NTN1, RPS7, CYP4V2, CHCHD3, MIMS1, ARNT, KIF5C, MRPL34, STRN3, TADA1, RPL13A, MAML3, MEX3C, ANKRD40, NR1D1, PALLD, CBX1, MST1R, TBL1XR1, DCP1B, FOXI3,
BMP4, SET, TMEM38A, ZSCAN18, ZNF768, TAF6L, SMYD4, TNNC2, PILRB, ADRA2A, ARK2N, TUBGCP3, C6orf120, RTF2, MRPL47, DCAF11, ESR2, N4BP1, CEP97, GLRA3, SLC4A10, MEOX1, DBF4, RBM3, MICALL1,
MEGF10, PAM, ZNF385D, MIEF2, GRAMD2B, GPR37L1, CYLD, NAGS, KANK2, AQP11, TLE4, GABARAPL2, TPPP, CACFD1, GCNT2, TDRD7, MYBL1, EIF3E, WDR37, PRPH, WBP1, CCNA2, GPAT3, DGKH, CLUH,
TAC1, MAP1A, DOLK, REL, PLK4, ZNF587B, NLRP1, ZC3H8, PPM1N, RALGPS1, ACTL10, DIAPH3, OXSM, C1orf159, CD81, STRN, YTHDC2, NUCLEOLIN, LAMA4, VTA1, MORF4L1, ICAM5, NBEAL1, PRTG, ALG10B,
COPS7B, PSMB3, TNFRSF10C, RRP15, PAFAH1B3, AP4M1, SCRN3, ORC1, ZFC3H1, ETHE1, ZNF483, PCCB, PDGFC, SLC30A6, NLE1, MORC2, PIM1, MLPH, CBX4, NUDT8, ITGB3, TM7SF2, CDK5RAP3, TAF11, ADAM32,
HNRNPD, MBNL3, IL1R2, PCSK5, FKBP9, RRP7A, PKIG, ARMCX2, PRDM10, POLR3F, PURB, NAA60, PFN4, RAB39A, PPARD, LEO1, KIF13A, ANKUB1, LDHB, TIGIT, TOMM22, FOXD2, C1QTNF9B, FUZ, COQ10B,
NUP107, MRC2, NASP, CDKN1B, CCDC85B, PCED1A, POLI, WDFY4, C6orf141, SLC2A9, OSBPL10, C19orf44, PPFIA3, SACK1F, CASK, FKBP1B, HS3ST5, DOK3, SMARCA5, CIPC, SOS2, MICU2, NEK11, HEMK2, FAM162A,
NOB1, IFI27, DRC11L, GYG1, OGFOD2, EVPLL, EDDM3A, AMPH, SCGB3A1, VCP, DPH6, GDI1, PDP2, NCEH1, CIRBP, PALB2, VARS1, TAF9, PREX1, PEX10, LRRC8E, ANAPC16, LMBR1L, NOLC1, VLDLR,
ZNF41, PSMC3IP, ERI2, FAM234B, PTTG1, RXFP3, ZNF587, PCDHGA3, MAP3K19, PPIC, XRN1, ZNF7, FKBP8, CELF3, NUFIP1, PRRG2, C1QTNF1, DUS2, CCDC174, FHOD3, TBC1D22B, PRSS36, FABP3, ZCCHC7, FLNB,
GMNC, BRDT, SOX7, SSUH2, GMIP, PIGW, DENND10, SHC3, SLC22A17, USP48, FUCA2, SLFNL1, AXIN1, CSF2RB, ACADS, ZNF689, PKDCC, ELF3, UBR3, PIGF, ZFP28, FBXL3, KAZALD1, CYP19A1, PXMP4,
RPL34, CYP3A4, CCDC69, SYNGR4, RNF152, ICMT, CWH43, RERG, IGSF10, HECTD1, MRPL46, TUBA1B, NAA25, NIN, D2HGDH, ETFA, TNFRSF1B, SRSF7, RASL11B, PRSS37, SLC30A7, SLFN11, FFAR1, EPHB6, PHF20,
SLC25A21, TRPC1, EXOSC9, CHL1, AGPAT3, MED27, CHRD, MRPL57, ANKRD52, PCED1B, MAPRE2, AKAP12, SERHL2, GABPB2, MAP1B, ILDR1, RPS4Y1, PEAK3, TKTL1, RHOT2, TGFBI, LCN15, SP7, LRRC7, PTCH2,
CSTF3, NSD2, FBXO11, CDK3, ZBTB8B, MED13, HSF1, HGS, STXBP5, LRRC58, TUSC2, H1-5, PROP1, PRMT6, ANXA11, IPO4, RYR1, RTRAF, PLEKHG7, USP35, PRLR, SLC38A1, TRIM69, DSCAML1, LRMDA,
ENTPD7, SSC4D, CDON, ST3GAL4, MRTFA, FAM184B, DZANK1, ASDURF, PFDN5, EVA1B, STARD10, FAM13C, SLC40A1, ABCA1, RBFOX2, SHISAL2A, TBL3, C12orf57, DUXB, CNOT7, CD79A, NBEA, ACKR2, LTB4R, KCNQ2,
TSNAX, GNB4, SNAI2, MAN1A1, MYL4, RBM7, KNL1, STXBP3, KBTBD7, ATG4B, PDE7A, GPS2, ZNF233, SREK1, EPB41L2, INTS2, ROGDI, ASF1B, PELO, CRTC1, PROS1, TMEM230, YBX2, PARP1, BANK1,
RAMP2, COX20, MTRR, TLR6, NAPEPLD, FAM167A, ZNF177, ITPRIPL1, TMBIM4, CDR2L, PLD6, ASAH1, FAM76A, NAALAD2, GINS4, HNRNPR, ATP6V1H, C19orf33, BNIP3L, ACOT6, GBE1, IQGAP3, SLX9, SKA1, EN2,
MYCL, ELOA, MBD1, GPR139, SPRED2, ATF7, TMEM39A, AASDH, GSK3B, GPSM2, C1orf167, SERPINC1, CIAPIN1, MSRB1, FARS2, S100A5, PLA2G1B, DPAGT1, ANO6, DCP2, SPAST, SERTAD2, CD80, OCLN, MRPS6,
MRS2, FZD5, TMEFF2, GDAP2, NPM1, HRCT1, ZBTB37, MGAT3, B3GNT9, TAGLN3, NME3, PAK6, LSG1, TYSND1, TCF25, AMMECR1L, TAFA4, BAK1, HSP90AA1, SWT1, PGAP6, TCEAL5, PIK3R5, PITHD1, ZFP62,
CYP4F22, DPY19L2, BAP1, TUBG1, CDKN2B, DEDD, AKAP10, THAP5, LIMD1, EID1, CST8, RSL24D1, NARF, ARHGAP28, TRIM21, PON2, SLC24A1, AGRN, DYRK2, LCN9, SLC45A4, NRP2, ALPL, MRPS12, PWP1,
PLSCR4, SLCO4A1, MRPS9, GAL3ST1, CMC4, MTF1, SRPK3, RPS17, EXOSC1, ACAA2, HCN1, CARS1, SCAP, ZNF582, AP4S1, HNF1A, BICD1, YAE1, DNM2, SPINT2, EHMT2, ENPP2, PAX5, SDHAF4, SPRYD7,
ELOB, SPC24, TAF1C, TMTC4, MAK, SELENOI, PPP4R4, ORMDL1, CLDN3, SDF2L1, CST9, FOXA2, CHCHD1, OAS1, NUDT6, TSTD3P, EXOG, FRS3, NRDC, SS18L1, SLTM, SMAD2, RFXAP, SCAMP3, VSTM2B,
MMADHC, TLCD3A, TMEM35B, PDCD4, CYB5A, MCRIP1, RMI1, XXYLT1, FNDC11, TACC3, USP5, DGKE, RDH8, ATG7, RBMX, KLHL27, TSR3, PLAU, CDK1, FAM227A, TMEM51, TRDV3, PRR14, IFNL3, YJEFN3,
USP39, HOXC12, ST13, IFT20, ARHGEF17, TRAPPC6A, ASPNAT, TRIM45, LRATD1, ANKRD44, SLC25A30, RPS10-NUDT3, CLTCL1, MTMR2, PCSK7, TRIM22, ZNF33B, CDC23, ITSN1, KDM4C, VPS39, DDX20, TRABD, DNAJC7, KAT6B,
GGA1, GTPBP6, DUSP2, CHRNB2, B3GALT2, GFOD2, ZMIZ1, PLK5, HINT1, MUC5B, MAP3K14, CCDC102A, GNAT1, RANBP17, DPH3, WFDC1, PINX1, SBF2, RAB43, RTN2, MYO10, CLK4, FHIP2A, CYB5R1, PHF13
